actomyosin contractile ring
Gallus gallus, Gene Ontology annotations

A cytoskeletal structure composed of actin filaments and myosin that forms beneath the plasma membrane of many cells, including animal cells and yeast cells, in a plane perpendicular to the axis of the spindle, i.e. the cell division plane. In animal cells, the contractile ring is located at the cleavage furrow. In budding fungal cells, e.g. mitotic S. cerevisiae cells, the contractile ring forms at the mother-bud neck before mitosis.

Identifier: GO:0005826
Synonyms: CAR; contractile actomyosin ring
Parent terms: is a contractile ring; part of cortical actin cytoskeleton; part of cell division site
Aspect: cellular component
Evidence codes: IBA biological aspect of ancestor; IEA electronic annotation; ISS sequence or structural similarity

Genes annotated directly (4):
- ANLN (anillin actin binding protein): is active in, IBA | located in, IEA
- MAEA (macrophage erythroblast attacher, E3 ubiquitin ligase): located in, IEA
- MYH9 (myosin, heavy chain 9, non-muscle): located in, IEA; ISS PMID:1912569
- RTKN (rhotekin): is active in, IBA
